microRNA set: C20orf24
Species: Homo sapiens
Database: miEAA, NPInter mature

microRNAs (45):
- hsa-miR-1227-3p
- hsa-miR-1238-3p
- hsa-miR-124-3p
- hsa-miR-130a-3p
- hsa-miR-135b-3p
- hsa-miR-181b-3p
- hsa-miR-199a-5p
- hsa-miR-199b-5p
- hsa-miR-20b-3p
- hsa-miR-23a-3p
- hsa-miR-23b-3p
- hsa-miR-23c
- hsa-miR-302f
- hsa-miR-3129-5p
- hsa-miR-3137
- hsa-miR-3155a
- hsa-miR-33a-3p
- hsa-miR-33b-3p
- hsa-miR-34a-3p
- hsa-miR-34c-5p
- hsa-miR-365a-3p
- hsa-miR-365b-3p
- hsa-miR-370-3p
- hsa-miR-409-5p
- hsa-miR-4262
- hsa-miR-4326
- hsa-miR-4458
- hsa-miR-449a
- hsa-miR-449b-3p
- hsa-miR-4500
- hsa-miR-452-3p
- hsa-miR-494-3p
- hsa-miR-499a-3p
- hsa-miR-506-3p
- hsa-miR-516a-3p
- hsa-miR-516b-3p
- hsa-miR-532-3p
- hsa-miR-543
- hsa-miR-583
- hsa-miR-624-3p
- hsa-miR-628-3p
- hsa-miR-662
- hsa-miR-670-5p
- hsa-miR-7-2-3p
- hsa-miR-877-3p
